Set: MAPK10
Species: Homo sapiens
Database: Harmonizome dataset KEA Substrates of Kinases
Description: mitogen-activated protein kinase 10. The protein encoded by this gene is a member of the MAP kinase family. MAP kinases act as an integration point for multiple biochemical signals, and are involved in a wide variety of cellular processes such as proliferation, differentiation, transcription regulation and development. This protein is a neuronal-specific form of c-Jun N-terminal kinases (JNKs). Through its phosphorylation and nuclear localization, this kinase plays regulatory roles in the signaling pathways during neuronal apoptosis. Beta-arrestin 2, a receptor-regulated MAP kinase scaffold protein, is found to interact with, and stimulate the phosphorylation of this kinase by MAP kinase kinase 4 (MKK4). Cyclin-dependent kianse 5 can phosphorylate, and inhibit the activity of this kinase, which may be important in preventing neuronal apoptosis. Four alternatively spliced transcript variants encoding distinct isoforms have been reported. [provided by RefSeq, Jul 2008] (NCBI Entrez Gene Database, 5602)
Link: http://www.ncbi.nlm.nih.gov/gene/5602
Set type: kinase
Association: substrate-kinase associations from low-throughput or high-throughput phosphoproteomics data
Measurement: association by data aggregation

Genes (112):
- ADD1 (adducin 1)
- AFF4 (ALF transcription elongation factor 4)
- AMPH (amphiphysin)
- ANAPC2 (anaphase promoting complex subunit 2)
- APLP2 (amyloid beta precursor like protein 2)
- APP (amyloid beta precursor protein)
- ARHGAP12 (Rho GTPase activating protein 12)
- ASXL2 (ASXL transcriptional regulator 2)
- ATN1 (atrophin 1)
- BCL2 (BCL2 apoptosis regulator)
- BCL2L11 (BCL2 like 11)
- BCOR (BCL6 corepressor)
- CBX7 (chromobox 7)
- CCDC6 (coiled-coil domain containing 6)
- CCNL1 (cyclin L1)
- CDC16 (cell division cycle 16)
- CDC20 (cell division cycle 20)
- CDK13 (cyclin dependent kinase 13)
- CEBPB (CCAAT enhancer binding protein beta)
- CEP43 (centrosomal protein 43)
- COBL (cordon-bleu WH2 repeat protein)
- COIL (coilin)
- CRKL (CRK like proto-oncogene, adaptor protein)
- CRYAA (crystallin alpha A)
- DMAP1 (DNA methyltransferase 1 associated protein 1)
- EIF2AK2 (eukaryotic translation initiation factor 2 alpha kinase 2)
- EIF4B (eukaryotic translation initiation factor 4B)
- EIF4EBP1 (eukaryotic translation initiation factor 4E binding protein 1)
- ELK3 (ETS transcription factor ELK3)
- EPS15 (epidermal growth factor receptor pathway substrate 15)
- EPS15L1 (epidermal growth factor receptor pathway substrate 15 like 1)
- EXOC8 (exocyst complex component 8)
- GABBR1 (gamma-aminobutyric acid type B receptor subunit 1)
- GFAP (glial fibrillary acidic protein)
- GRM5 (glutamate metabotropic receptor 5)
- GRSF1 (G-rich RNA sequence binding factor 1)
- GTF3C4 (general transcription factor IIIC subunit 4)
- GYS1 (glycogen synthase 1)
- HMGA1 (high mobility group AT-hook 1)
- HNRNPK (heterogeneous nuclear ribonucleoprotein K)
- HSF1 (heat shock transcription factor 1)
- HSPH1 (heat shock protein family H (Hsp110) member 1)
- IGSF9B (immunoglobulin superfamily member 9B)
- IQGAP1 (IQ motif containing GTPase activating protein 1)
- ITSN1 (intersectin 1)
- JMJD1C (jumonji domain containing 1C)
- JUN (Jun proto-oncogene, AP-1 transcription factor subunit)
- KCNAB2 (potassium voltage-gated channel subfamily A regulatory beta subunit 2)
- KIF1B (kinesin family member 1B)
- KIF5B (kinesin family member 5B)
- KMT2D (lysine methyltransferase 2D)
- LIFR (LIF receptor subunit alpha)
- LMNB1 (lamin B1)
- MAP2K4 (mitogen-activated protein kinase kinase 4)
- MAP4 (microtubule associated protein 4)
- MAPK8IP1 (mitogen-activated protein kinase 8 interacting protein 1)
- MAPK8IP3 (mitogen-activated protein kinase 8 interacting protein 3)
- MAPKAPK2 (MAPK activated protein kinase 2)
- MARK2 (microtubule affinity regulating kinase 2)
- MCL1 (MCL1 apoptosis regulator, BCL2 family member)
- MCOLN1 (mucolipin TRP cation channel 1)
- MDC1 (mediator of DNA damage checkpoint 1)
- MEF2A (myocyte enhancer factor 2A)
- MOBP (myelin associated oligodendrocyte basic protein)
- MYC (MYC proto-oncogene, bHLH transcription factor)
- MYOD1 (myogenic differentiation 1)
- NAP1L1 (nucleosome assembly protein 1 like 1)
- NCK2 (NCK adaptor protein 2)
- NDEL1 (nudE neurodevelopment protein 1 like 1)
- NFATC1 (nuclear factor of activated T cells 1)
- NFATC2 (nuclear factor of activated T cells 2)
- NFATC3 (nuclear factor of activated T cells 3)
- NFIA (nuclear factor I A)
- NR3C1 (nuclear receptor subfamily 3 group C member 1)
- NUDT11 (nudix hydrolase 11)
- NUP214 (nucleoporin 214)
- ORC1 (origin recognition complex subunit 1)
- PCYT1A (phosphate cytidylyltransferase 1A, choline)
- PCYT1B (phosphate cytidylyltransferase 1B, choline)
- PDS5B (PDS5 cohesin associated factor B)
- PHACTR1 (phosphatase and actin regulator 1)
- PLEC (plectin)
- PPFIA1 (PPFI scaffold protein A1)
- PPP4R2 (protein phosphatase 4 regulatory subunit 2)
- PRRC2A (proline rich coiled-coil 2A)
- RAD18 (RAD18 E3 ubiquitin protein ligase)
- RBM39 (RNA binding motif protein 39)
- RBM6 (RNA binding motif protein 6)
- REXO1 (RNA exonuclease 1 homolog)
- RPAP1 (RNA polymerase II associated protein 1)
- RPS6KB1 (ribosomal protein S6 kinase B1)
- RTN4 (reticulon 4)
- RXRA (retinoid X receptor alpha)
- SHC1 (SHC adaptor protein 1)
- SLC9A1 (solute carrier family 9 member A1)
- SNPH (syntaphilin)
- SNTA1 (syntrophin alpha 1)
- SPTBN1 (spectrin beta, non-erythrocytic 1)
- SRCIN1 (SRC kinase signaling inhibitor 1)
- SRRM2 (serine/arginine repetitive matrix 2)
- SRRT (serrate, RNA effector molecule)
- STMN1 (stathmin 1)
- SYAP1 (synapse associated protein 1)
- SYN1 (synapsin I)
- TAB1 (TGF-beta activated kinase 1 (MAP3K7) binding protein 1)
- TAF3 (TATA-box binding protein associated factor 3)
- TAL2 (TAL bHLH transcription factor 2)
- TCF20 (transcription factor 20)
- USP20 (ubiquitin specific peptidase 20)
- USP47 (ubiquitin specific peptidase 47)
- WTAP (WT1 associated protein)
- ZFYVE16 (zinc finger FYVE-type containing 16)
